Structure: B.ala
Species: Caenorhabditis elegans
Database: WormBase anatomy annotations
Description: post-embryonic cell of pedigree B.ala
Identifier: WBbt:0007045
Parent terms: is a post-embryonic cell

Genes expressed here (1):
- lin-29 (C2H2-type domain-containing protein;Zinc finger transcription factor lin-29): WBPaper00003403
